# Alloxan

Organism: Homo sapiens
Source: DSigDB
Evidence: ChEMBL activity

Targets (2):
- MAPT (microtubule associated protein tau): Potency 2511.9 nM; Potency 2818.4 nM
- USP2 (ubiquitin specific peptidase 2): Potency 10000.0 nM
